Organism: Homo sapiens
Source: Harmonizome dataset GeneRIF Biological Term Annotations
Set type: biological term
Association: gene-biological term associations from literature-supported statements describing functions of genes
Measurement: association by literature curation

Genes (107):
ACKR3 AKT1 AKT2 ALPL ANPEP APC AQP1 AQP5 ATM BAG1 BAP1 BCR BIRC5 BMP4 CADM1 CASP8 CBS CCNB1 CD163 CDH1 CDK1 CDKN2A CDKN2B CLDN1 CTAG1B
CTSB CTSL CX3CL1 CX3CR1 CXCL16 CXCR6 DHFR2 DPP4 DPP8 DPP9 EGFL6 EGFR ENG EPB41 EPB41L3 ERBB2 ETV6 EZR F3 FAP FASN GADD45A GSTP1 HOXA9 IDO1
IL17A ITGA3 JAK1 KLF4 LAMC1 MEG3 MGMT MKI67 MLLT10 MMP11 MMP2 MMP9 MSLN MTHFR MTR MTRR NDRG2 NDRG4 NF2 PIWIL3 PLAU PLAUR PON1 PTCH1 PTGS2
PTPRJ PTTG1 RASSF1 RB1 RFC1 S100B SFN SLC12A2 SMARCB1 SPARC STAT3 SUFU TERT TIMP1 TIMP2 TIMP3 TP53 TP63 TP73 TRAF7 VDR VEGFA VHL WT1 XIAP
YAP1 YWHAB YWHAE YWHAG YWHAH YWHAQ YWHAZ

Set: meningioma
A central nervous system cancer that are manifested in the central nervous system and arise from the arachnoid cap cells of the arachnoid villi in the meninges. (Human Disease Ontology, DOID_3565)
